Organism: Drosophila melanogaster
Source: FlyBase gene groups

Members (2):
- CG11110 (uncharacterized protein)
- CG9240 (uncharacterized protein)

Gene group: Mitochondrial inner membrane peptidase complex (IMP)
Identifier: FBgg0002141
